# PDK1 inhibitor 2610

Organism: Homo sapiens
Source: Probes & Drugs

Targets (6):
- AKT1 (AKT serine/threonine kinase 1): cellular pActivity 7.03
- PDPK1 (3-phosphoinositide dependent protein kinase 1): biochemical pActivity 7.47
- PIK3CA (phosphatidylinositol-4,5-bisphosphate 3-kinase catalytic subunit alpha): biochemical pActivity 7.19
- PIK3CB (phosphatidylinositol-4,5-bisphosphate 3-kinase catalytic subunit beta): biochemical pActivity 6.37
- PIK3CD (phosphatidylinositol-4,5-bisphosphate 3-kinase catalytic subunit delta): biochemical pActivity 7.01
- PIK3CG (phosphatidylinositol-4,5-bisphosphate 3-kinase catalytic subunit gamma): biochemical pActivity 7.17
